Gene set: facial nerve formation
Species: Danio rerio
Database: FishEnrichr library Phenotype GeneRIF
Set type: genes linked to the term through PubMed papers that mention both

Genes (14):
- cxcr4b (C-X-C motif chemokine receptor 4b)
- cxcr7 (chemokine (C-X-C motif) receptor 7b)
- foxa2 (forkhead box A2)
- klf6a (KLF transcription factor 6a)
- klf7a (KLF transcription factor 7a)
- met (MET proto-oncogene, receptor tyrosine kinase)
- nhsl1b (NHS-like 1b)
- olig2 (oligodendrocyte lineage transcription factor 2)
- plxnb2a.1 (plexin b2a, tandem duplicate 1)
- plxnb2b (plexin b2b)
- prickle1b (prickle homolog 1b)
- rest (RE1-silencing transcription factor)
- scrib (scribble planar cell polarity protein)
- vangl2 (VANGL planar cell polarity protein 2)
